negative regulation of defense response to virus
Homo sapiens, Gene Ontology annotations

Any process that stops, prevents or reduces the rate or extent of antiviral mechanisms, thereby facilitating viral replication.

Identifier: GO:0050687
Synonyms: down regulation of antiviral response; down-regulation of antiviral response; downregulation of antiviral response; negative regulation of antiviral response
Parent terms: is a negative regulation of response to biotic stimulus; is a negative regulation of defense response; is a negative regulation of response to external stimulus; is a regulation of defense response to virus
Regulates: negatively regulates defense response to virus
Child terms with annotated genes: negative regulation of defense response to virus by host (4)
Aspect: biological process
Evidence codes: IDA direct assay; IEA electronic annotation; IMP mutant phenotype

Genes annotated directly (12):
- ATG12 (autophagy related 12): involved in, IDA PMID:19666601; IEA
- ATG5 (autophagy related 5): involved in, IDA PMID:19666601; IEA
- C1QBP (complement C1q binding protein): involved in, IMP PMID:19164550
- FOXP3 (forkhead box P3): involved in, IEA
- IFT54 (intraflagellar transport 54): involved in, IMP PMID:22079989; IEA
- ILRUN (inflammation and lipid regulator with UBA-like and NBR1-like domains): involved in, IMP PMID:29802199
- IRGM (immunity related GTPase M): involved in, IDA PMID:34467632; IDA PMID:36221902
- ITCH (itchy E3 ubiquitin protein ligase): involved in, IMP PMID:19881509; IEA
- MIR26B (microRNA 26b): involved in, IDA (occurs in peripheral blood mononuclear cell) PMID:26222045
- PCBP2 (poly(rC) binding protein 2): involved in, IMP PMID:19881509
- PPM1B (protein phosphatase, Mg2+/Mn2+ dependent 1B): involved in, IMP PMID:22750291
- RNF26 (ring finger protein 26): involved in, IDA PMID:25254379

Complexes and other annotated entities (1):
- ATG5-ATG12 complex: involved in, IDA PMID:19666601

Further genes annotated to more specific terms (4):
MICB TARBP2 MUL1 NT5C2
